brain ischemia
Xenopus tropicalis, Alliance of Genome Resources disease annotations

An ischemia that is characterized by insufficient blood flow to the brain to meet metabolic demand.

Identifier: DOID:2316
Synonyms: brain ischemias; Cerebral Hypoperfusion; cerebral ischemia; Cerebral Ischemias; Ischaemic encephalopathy; ischemic encephalopathies
Parent terms: is a ischemia; is a cerebrovascular disease
Child terms with annotated genes: transient cerebral ischemia (231); brain infarction (282); Brain Hypoxia-Ischemia (1)
Further genes annotated only to more specific terms: 328
Evidence codes: IEA electronic annotation

Associated genes (256):
- aco1: marker via orthology, IEA based on Aco1 (Rno)
- acvr2b: marker via orthology, IEA based on ACVR2B (Hsa)
- ada: marker via orthology, IEA based on Ada (Rno)
- ada.2: marker via orthology, IEA based on Ada (Rno)
- adamts1: marker via orthology, IEA based on Adamts1 (Rno)
- adk: marker via orthology, IEA based on Adk (Rno)
- adnp: implicated via orthology, IEA based on Adnp (Rno)
- adora1: marker via orthology, IEA based on Adora1 (Rno)
- agtr2: implicated via orthology, IEA based on Agtr2 (Rno)
- aif1l: marker via orthology, IEA based on Aif1 (Rno)
- aifm1: marker via orthology, IEA based on Aifm1 (Rno)
- akap1: marker via orthology, IEA based on Akap1 (Rno)
- akap12: marker via orthology, IEA based on Akap12 (Rno)
- akt1: marker via orthology, IEA based on Akt1 (Rno)
- alox5: implicated via orthology, IEA based on Alox5 (Rno)
- angpt1: implicated via orthology, IEA based on ANGPT1 (Hsa)
- anxa1: implicated via orthology, IEA based on ANXA1 (Hsa), Anxa1 (Rno)
- anxa1.3: implicated via orthology, IEA based on ANXA1 (Hsa), Anxa1 (Rno)
- apaf1: marker via orthology, IEA based on Apaf1 (Rno)
- apcs.2 (amyloid P component, serum, gene 2): implicated via orthology, IEA based on CRP (Hsa)
- apcs.3 (amyloid P component, serum gene 1): implicated via orthology, IEA based on CRP (Hsa)
- apex1: marker via orthology, IEA based on Apex1 (Rno)
- apoe (apolipoprotein E): marker via orthology, IEA based on Apoe (Rno)
- app: marker via orthology, IEA based on App (Rno)
- aqp3: marker via orthology, IEA based on Aqp3 (Rno)
- aqp4 (aquaporin 4): marker via orthology, IEA based on Aqp4 (Rno)
- aqp5: marker via orthology, IEA based on Aqp5 (Rno)
- aqp8: marker via orthology, IEA based on Aqp8 (Rno)
- bace1: marker via orthology, IEA based on Bace1 (Rno)
- bad: marker via orthology, IEA based on Bad (Rno)
- bax: marker via orthology, IEA based on Bax (Rno)
- bcan: marker via orthology, IEA based on Bcan (Rno)
- bcl2: implicated via orthology, IEA based on Bcl2 (Rno)
- bcl2l1: marker via orthology, IEA based on Bcl2l1 (Rno)
- becn1: marker via orthology, IEA based on Becn1 (Rno)
- bmal1: marker via orthology, IEA based on Bmal1 (Rno)
- bmp4: marker via orthology, IEA based on Bmp4 (Rno)
- bmp6: marker via orthology, IEA based on Bmp6 (Rno)
- bnip3l: marker via orthology, IEA based on Bnip3l (Rno)
- btg2: marker via orthology, IEA based on Btg2 (Rno)
- c3: marker via orthology, IEA based on C3 (Rno)
- casp1 (caspase 1): marker via orthology, IEA based on Casp1 (Rno), Casp12 (Rno) | implicated via orthology, IEA based on Casp12 (Rno)
- casp10: marker via orthology, IEA based on Casp8 (Rno)
- casp3.2 (caspase 3, gene 2): implicated via orthology, IEA based on Casp3 (Rno)
- casp6 (caspase 6): marker via orthology, IEA based on Casp6 (Rno)
- casp8: marker via orthology, IEA based on Casp8 (Rno)
- casp9: marker via orthology, IEA based on Casp9 (Rno)
- cast: implicated via orthology, IEA based on Cast (Rno)
- cat: implicated via orthology, IEA based on CAT (Hsa), Cat (Rno)
- cat.2: implicated via orthology, IEA based on CAT (Hsa), Cat (Rno)
- cat.3 (catalase, gene 3): implicated via orthology, IEA based on CAT (Hsa), Cat (Rno)
- cav1: marker via orthology, IEA based on Cav1 (Rno)
- ccl20: marker via orthology, IEA based on Ccl20 (Rno)
- ccl20.2: marker via orthology, IEA based on Ccl20 (Rno)
- ccl20a: marker via orthology, IEA based on Ccl20 (Rno)
- ccr2: marker via orthology, IEA based on Ccr2 (Rno), Ccr5 (Rno)
- cdk5: implicated via orthology, IEA based on Cdk5 (Rno)
- cdk5r1: implicated via orthology, IEA based on Cdk5r1 (Rno)
- cited2: marker via orthology, IEA based on Cited2 (Rno)
- clock: marker via orthology, IEA based on Clock (Rno)
- clu: marker via orthology, IEA based on Clu (Rno)
- cnp: marker via orthology, IEA based on Cnp (Rno)
- cp: marker via orthology, IEA based on Cp (Rno)
- creb1 (cAMP responsive element binding protein 1): marker via orthology, IEA based on Creb1 (Rno)
- crh: marker via orthology, IEA based on Crh (Rno)
- crh.2: marker via orthology, IEA based on Crh (Rno)
- crp.1: implicated via orthology, IEA based on CRP (Hsa)
- crp.2: implicated via orthology, IEA based on CRP (Hsa)
- cs: implicated via orthology, IEA based on Cs (Rno)
- csf1r (colony stimulating factor 1 receptor): implicated via orthology, IEA based on Csf1r (Rno) | marker via orthology, IEA based on Csf1r (Rno)
- csf2rb: marker via orthology, IEA based on Csf2rb (Rno)
- csf3: implicated via orthology, IEA based on CSF3 (Hsa)
- cst8: marker via orthology, IEA based on CST3 (Hsa)
- ctsb: marker via orthology, IEA based on Ctsb (Rno)
- ctsc: marker via orthology, IEA based on Ctsc (Rno)
- ctsl: marker via orthology, IEA based on Ctsl (Rno)
- cxcl10: marker via orthology, IEA based on Cxcl10 (Rno)
- cxcl12: marker via orthology, IEA based on Cxcl12 (Rno)
- cxcl9: marker via orthology, IEA based on Cxcl10 (Rno)
- cxcr3.2: marker via orthology, IEA based on Cxcr3 (Rno)
- dag1: marker via orthology, IEA based on Dag1 (Rno)
- daxx: implicated via orthology, IEA based on Daxx (Rno)
- dbh: marker via orthology, IEA based on Dbh (Rno)
- ddit3: marker via orthology, IEA based on Ddit3 (Rno)
- dnmt3a (DNA (cytosine-5-)-methyltransferase 3 alpha): marker via orthology, IEA based on Dnmt3a (Rno)
- dpysl2: marker via orthology, IEA based on Dpysl2 (Rno)
- drd2: marker via orthology, IEA based on Drd2 (Rno)
- dusp6: marker via orthology, IEA based on Dusp6 (Rno)
- edn1: marker via orthology, IEA based on Edn1 (Rno)
- egr1: marker via orthology, IEA based on Egr1 (Rno)
- eif2s1: implicated via orthology, IEA based on Eif2s1 (Rno)
- endog: marker via orthology, IEA based on Endog (Rno)
- epha4: marker via orthology, IEA based on Epha4 (Rno)
- epo: marker via orthology, IEA based on Epo (Rno) | implicated via orthology, IEA based on EPO (Hsa)
- epor: marker via orthology, IEA based on Epor (Rno)
- epx: marker via orthology, IEA based on Mpo (Rno)
- ero1a: marker via orthology, IEA based on Ero1a (Rno)
- esr2: marker via orthology, IEA based on Esr2 (Rno)
- f2r: marker via orthology, IEA based on F2r (Rno)
- fadd: marker via orthology, IEA based on Fadd (Rno)
- fas: marker via orthology, IEA based on Fas (Rno)
- faslg: marker via orthology, IEA based on Faslg (Rno)
- fga: implicated via orthology, IEA based on Fga (Rno)
- fgf1: implicated via orthology, IEA based on FGF1 (Hsa), Fgf1 (Rno)
- fos: marker via orthology, IEA based on Fos (Rno)
- foxo3: marker via orthology, IEA based on Foxo3 (Rno)
- fst: marker via orthology, IEA based on Fst (Rno)
- fthi: marker via orthology, IEA based on Fth1 (Rno)
- gal.2: marker via orthology, IEA based on Gal (Rno)
- gc: marker via orthology, IEA based on Gc (Rno)
- gfra1: marker via orthology, IEA based on Gfra1 (Rno)
- ghr: marker via orthology, IEA based on Ghr (Rno)
- gja1: marker via orthology, IEA based on Gja1 (Rno)
- glud1: marker via orthology, IEA based on Glud1 (Rno)
- gria1: implicated via orthology, IEA based on Gria1 (Mmu)
- grin1: marker via orthology, IEA based on Grin1 (Rno)
- grin2a: marker via orthology, IEA based on Grin2a (Rno)
- grin2b: marker via orthology, IEA based on Grin2b (Rno)
- grin3a (glutamate receptor, ionotropic, N-methyl-D-aspartate 3A): marker via orthology, IEA based on Grin3a (Rno)
- gsn: marker via orthology, IEA based on GSN (Hsa)
- hcn1: marker via orthology, IEA based on Hcn1 (Rno)
- hcn2: marker via orthology, IEA based on Hcn2 (Rno)
- hdac3: marker via orthology, IEA based on Hdac3 (Rno)
- hif1a: marker via orthology, IEA based on Hif1a (Rno)
- hmox1: marker via orthology, IEA based on Hmox1 (Rno)
- hsp70: implicated via orthology, IEA based on Hspa1a (Rno) | marker via orthology, IEA based on Hspa1b (Rno)
- hsp90aa1: marker via orthology, IEA based on HSP90AA1 (Hsa)
- hspa1b: marker via orthology, IEA based on Hspa1b (Rno) | implicated via orthology, IEA based on Hspa1a (Rno)
- hspa1l: marker via orthology, IEA based on Hspa1b (Rno) | implicated via orthology, IEA based on Hspa1a (Rno)
- hspa8: marker via orthology, IEA based on Hspa8 (Rno)
- hspa9: marker via orthology, IEA based on Hspa9 (Rno)
- igf1: implicated via orthology, IEA based on IGF1 (Hsa), Igf1 (Rno) | marker via orthology, IEA based on Igf1 (Rno)
- igf2: marker via orthology, IEA based on IGF2 (Hsa)
- il18: marker via orthology, IEA based on Il18 (Rno)
- il1b: marker via orthology, IEA based on Il1b (Rno)
- il6: implicated via orthology, IEA based on IL6 (Hsa)
- il6st: marker via orthology, IEA based on Il6st (Rno)
- inhba: implicated via orthology, IEA based on INHBA (Hsa) | marker via orthology, IEA based on Inhba (Rno); IEA based on INHBA (Hsa)
- irak1: marker via orthology, IEA based on Irak1 (Rno)
- irak4: marker via orthology, IEA based on Irak4 (Rno)
- ireb2: marker via orthology, IEA based on Ireb2 (Rno)
- kcnk10: marker via orthology, IEA based on Kcnk10 (Rno)
- kcnk2: marker via orthology, IEA based on Kcnk2 (Rno)
- kdr: implicated via orthology, IEA based on Kdr (Rno)
- lgals3: marker via orthology, IEA based on Lgals3 (Rno)
- lif: marker via orthology, IEA based on Lif (Rno)
- LOC100485927: marker via orthology, IEA based on Tlr2 (Rno)
- LOC100487834: marker via orthology, IEA based on Aqp4 (Rno)
- LOC100489735: marker via orthology, IEA based on Mmp3 (Rno)
- LOC100490385: implicated via orthology, IEA based on Gstp1 (Rno)
- LOC100491214: marker via orthology, IEA based on Mmp3 (Rno)
- LOC100491547: marker via orthology, IEA based on Mmp3 (Rno)
- LOC100491668: implicated via orthology, IEA based on Eif2s1 (Rno)
- LOC100491968: marker via orthology, IEA based on C3 (Rno)
- LOC100492134 (complement C3): marker via orthology, IEA based on C3 (Rno)
- LOC100492966: marker via orthology, IEA based on C3 (Rno)
- LOC100494223: marker via orthology, IEA based on S100b (Rno); IEA based on S100B (Hsa)
- LOC100496716: marker via orthology, IEA based on Il18 (Rno)
- LOC100497762: marker via orthology, IEA based on C3 (Rno)
- LOC100497914: marker via orthology, IEA based on C3 (Rno)
- LOC100498318: marker via orthology, IEA based on CST3 (Hsa)
- LOC101730710: implicated via orthology, IEA based on Gstp1 (Rno)
- LOC101733452 (cytokine receptor common subunit beta): marker via orthology, IEA based on Csf2rb (Rno)
- LOC101734099: marker via orthology, IEA based on C3 (Rno)
- LOC105946938: marker via orthology, IEA based on Il1b (Rno)
- LOC108646250: marker via orthology, IEA based on C3 (Rno)
- lonp1: implicated via orthology, IEA based on Lonp1 (Rno)
- map1lc3a (microtubule associated protein 1 light chain 3 alpha): marker via orthology, IEA based on Map1lc3a (Rno)
- map2: marker via orthology, IEA based on Map2 (Rno)
- map3k7: marker via orthology, IEA based on Map3k7 (Rno)
- mapk8: implicated via orthology, IEA based on Mapk8 (Rno)
- mapt: implicated via orthology, IEA based on Mapt (Rno)
- mbd2: marker via orthology, IEA based on Mbd2 (Rno)
- mbp: marker via orthology, IEA based on Mbp (Rno)
- mcm2 (minichromosome maintenance complex component 2): marker via orthology, IEA based on Mcm2 (Rno)
- mdh2: implicated via orthology, IEA based on Mdh2 (Rno)
- mdk: implicated via orthology, IEA based on MDK (Hsa)
- mmp13l: implicated via orthology, IEA based on Mmp13 (Rno)
- mmp14: marker via orthology, IEA based on Mmp14 (Rno)
- mmp2: marker via orthology, IEA based on Mmp2 (Rno)
- mmp9.2 (matrix metallopeptidase 9 gene 2): implicated via orthology, IEA based on Mmp9 (Rno)
- mpo (myeloperoxidase): marker via orthology, IEA based on Mpo (Rno)
- msi1: marker via orthology, IEA based on Msi1 (Rno)
- naglu: marker via orthology, IEA based on Naglu (Rno)
- naip: marker via orthology, IEA based on Naip6 (Rno)
- naip.2: marker via orthology, IEA based on Naip6 (Rno)
- naip.3: marker via orthology, IEA based on Naip6 (Rno)
- nes: marker via orthology, IEA based on Nes (Rno)
- nos1: implicated via orthology, IEA based on Nos1 (Rno)
- nos3: implicated via orthology, IEA based on Nos3 (Rno)
- notch3: implicated via orthology, IEA based on Notch3 (Rno)
- nox1 (NADPH oxidase 1): implicated via orthology, IEA based on Nox1 (Rno)
- nppa: implicated via orthology, IEA based on NPPA (Hsa)
- nptxr: marker via orthology, IEA based on Nptxr (Rno)
- nr3c1: marker via orthology, IEA based on Nr3c1 (Rno)
- nrf1: marker via orthology, IEA based on Nrf1 (Rno)
- ntrk1: marker via orthology, IEA based on Ntrk1 (Rno)
- oaz1: marker via orthology, IEA based on Oaz1 (Rno)
- oprm1: marker via orthology, IEA based on Oprm1 (Rno)
- pak1: marker via orthology, IEA based on Pak1 (Rno)
- pcna (proliferating cell nuclear antigen): marker via orthology, IEA based on Pcna (Rno)
- pdgfb: marker via orthology, IEA based on Pdgfb (Rno)
- pla2g4a: marker via orthology, IEA based on Pla2g4a (Rno)
- plat: implicated via orthology, IEA based on PLAT (Hsa) | marker via orthology, IEA based on Plat (Rno)
- ppp1r15b: marker via orthology, IEA based on Ppp1r15a (Rno)
- ppp1r1b: marker via orthology, IEA based on Ppp1r1b (Rno)
- prkaca: marker via orthology, IEA based on Prkaca (Rno), Prkacb (Rno)
- prkacb: marker via orthology, IEA based on Prkacb (Rno)
- prkca: marker via orthology, IEA based on Prkca (Rno)
- prkcd: implicated via orthology, IEA based on Prkcd (Rno)
- prkdc: implicated via orthology, IEA based on Prkdc (Rno)
- proz: implicated via orthology, IEA based on PROZ (Hsa)
- ptgis: implicated via orthology, IEA based on Ptgis (Rno)
- ptgs1: marker via orthology, IEA based on PTGS1 (Hsa)
- ptgs2: implicated via orthology, IEA based on Ptgs2 (Rno)
- ptk2b: implicated via orthology, IEA based on Ptk2b (Rno)
- ptpn5: marker via orthology, IEA based on Ptpn5 (Rno)
- ptprz1: marker via orthology, IEA based on Ptprz1 (Rno)
- ret: marker via orthology, IEA based on Ret (Rno)
- rnf146: marker via orthology, IEA based on Rnf146 (Rno)
- robo1 (roundabout guidance receptor 1): implicated via orthology, IEA based on Robo1 (Rno)
- scn5a: marker via orthology, IEA based on Scn5a (Rno)
- serpine1: implicated via orthology, IEA based on SERPINE1 (Hsa), Serpine1 (Rno)
- slc11a2: marker via orthology, IEA based on Slc11a2 (Rno)
- slc29a1: implicated via orthology, IEA based on Slc29a1 (Rno)
- slc6a1: implicated via orthology, IEA based on Slc6a1 (Rno)
- slc8a1: implicated via orthology, IEA based on Slc8a1 (Rno)
- slc8a2: marker via orthology, IEA based on Slc8a2 (Rno)
- slc8a3: marker via orthology, IEA based on Slc8a3 (Rno)
- slc9a1: implicated via orthology, IEA based on Slc9a1 (Rno)
- slit2: marker via orthology, IEA based on Slit2 (Rno)
- sos1: implicated via orthology, IEA based on Sos1 (Rno)
- spi1: marker via orthology, IEA based on Spi1 (Rno)
- src: implicated via orthology, IEA based on Src (Rno)
- srgap1: implicated via orthology, IEA based on Srgap1 (Rno)
- tek: marker via orthology, IEA based on Tek (Rno)
- tf (transferrin): implicated via orthology, IEA based on TF (Hsa)
- tfam (transcription factor A, mitochondrial): marker via orthology, IEA based on Tfam (Rno)
- tgfb1: marker via orthology, IEA based on Tgfb1 (Rno)
- th: marker via orthology, IEA based on Th (Rno)
- tjp1: marker via orthology, IEA based on Tjp1 (Rno)
- tlr2: marker via orthology, IEA based on Tlr2 (Rno)
- tnfrsf1a: implicated via orthology, IEA based on Tnfrsf1a (Rno)
- trpc6: marker via orthology, IEA based on Trpc6 (Rno)
- ttr: marker via orthology, IEA based on Ttr (Rno)
- tubb: implicated via orthology, IEA based on TUB2 (Sce)
- tubb1: implicated via orthology, IEA based on TUB2 (Sce)
- tubb2b (tubulin beta 2B class IIb): implicated via orthology, IEA based on TUB2 (Sce)
- tubb3: implicated via orthology, IEA based on TUB2 (Sce)
- tubb4a: implicated via orthology, IEA based on TUB2 (Sce)
- tubb4b: implicated via orthology, IEA based on TUB2 (Sce)
- tubb6: implicated via orthology, IEA based on TUB2 (Sce)
- vip: implicated via orthology, IEA based on Vip (Rno)
- XB990108: marker via orthology, IEA based on CST3 (Hsa)
- ywhab: marker via orthology, IEA based on Ywhab (Rno)
- zeb2 (zinc finger E-box binding homeobox 2): marker via orthology, IEA based on Zeb2 (Rno)
